Organism: Xenopus laevis
Source: Alliance of Genome Resources disease annotations
Evidence codes: IEA electronic annotation

Associated genes (1):
- elp1.S (elongator acetyltransferase complex subunit 1S homeolog): implicated via orthology, IEA based on ELP1 (Hsa)

Further genes annotated to more specific terms (5):
fkbp14.L srd5a3.L srd5a3.S trpv4.L trpv4.S

Disease: kyphosis
A bone structure disease that has material basis in an abnormal curvature located in vertebral column.
Identifier: DOID:4667
Synonyms: kyphoses; kyphosis deformity of spine
Parent terms: is a Spinal Curvatures
Child terms with annotated genes: Kahrizi syndrome (2); parastremmatic dwarfism (2); Kyphoscoliosis (1)
